# pancreatic juice secretion

Organism: Gallus gallus
Source: Gene Ontology annotations
Aspect: biological process
Evidence codes: IBA biological aspect of ancestor; IEA electronic annotation

The regulated release of pancreatic juice by the exocrine pancreas into the upper part of the intestine. Pancreatic juice is slightly alkaline and contains numerous enzymes and inactive enzyme precursors including alpha-amylase, chymotrypsinogen, lipase, procarboxypeptidase, proelastase, prophospholipase A2, ribonuclease, and trypsinogen. Its high concentration of bicarbonate ions helps to neutralize the acid from the stomach.

Genes annotated directly (3):
- AQP5 (aquaporin 5): involved in, IEA
- AQP1 (aquaporin 1): involved in, IEA
- CEL (carboxyl ester lipase): involved in, IBA; IEA

Identifier: GO:0030157
Parent terms: is a body fluid secretion; is a digestive system process; is a secretion by tissue
